# L-ascorbate 6-phosphate lactonase activity

Organism: Escherichia coli K-12
Source: Gene Ontology annotations
Aspect: molecular function
Evidence codes: IDA direct assay; IEA electronic annotation

Catalysis of the reaction: L-ascorbate 6-phosphate + H2O = 3-keto-L-gulonate 6-phosphate.

Genes annotated directly (1):
- ulaG (L-ascorbate-6-phosphate lactonase): enables, IDA PMID:20359483; IEA

Identifier: GO:0035460
Parent terms: is a carboxylic ester hydrolase activity
